# AT1G47655 binding targets

Organism: Arabidopsis thaliana
Source: Plant Cistrome DAP-seq (O'Malley et al. 2016)
Assay: DAP-seq on native, methylated leaf genomic DNA
Peaks: 976
Target rule: peak summit from 1,000 bp upstream to 200 bp downstream of the gene start

Genes with a peak near their start (226):
AAC2, ABCD1, ABCE3, ABCG23, ABCI14, AGO3, AMT1;2, ARF3, ARFA1B, ARP9, AT1G02040, AT1G02150, AT1G05675, AT1G08890, AT1G10640, AT1G12660, AT1G14518, AT1G15180, AT1G16760, AT1G17570, AT1G21150, AT1G23700, AT1G25988, AT1G26930, AT1G27170,
AT1G27330, AT1G27752, AT1G44674, AT1G48200, AT1G48210, AT1G51130, AT1G55240, AT1G55590, AT1G55800, AT1G62030, AT1G62850, AT1G63490, AT1G64235, AT1G67350, AT1G70870, AT1G70944, AT1G73020, AT1G73875, AT1G76270, AT1G78865, AT1G80640, AT2G01010, AT2G01023, AT2G03780, AT2G03931,
AT2G05500, AT2G05510, AT2G14690, AT2G14692, AT2G16380, AT2G16594, AT2G16668, AT2G22520, AT2G23780, AT2G24230, AT2G24880, AT2G25312, AT2G25460, AT2G27500, AT2G28480, AT2G30450, AT2G31005, AT2G31010, AT2G32000, AT2G32275, AT2G32970, AT2G36570, AT2G37050, AT2G39445, AT2G43160,
AT2G43990, AT2G47250, AT3G04855, AT3G06340, AT3G06590, AT3G07290, AT3G10526, AT3G11402, AT3G11773, AT3G12870, AT3G12880, AT3G13240, AT3G14840, AT3G15357, AT3G17120, AT3G17890, AT3G21360, AT3G24110, AT3G27400, AT3G29633, AT3G30805, AT3G41979, AT3G44140, AT3G44440, AT3G44830,
AT3G45160, AT3G47150, AT3G51340, AT3G51870, AT3G54625, AT3G63070, AT4G02620, AT4G02630, AT4G05060, AT4G06583, AT4G08035, AT4G10550, AT4G13710, AT4G16695, AT4G21930, AT4G24060, AT4G26390, AT4G26950, AT4G30310, AT4G31240, AT4G31248, AT4G31460, AT4G35785, AT4G37710, AT4G39985,
AT5G02000, AT5G03310, AT5G05985, AT5G08340, AT5G10570, AT5G11130, AT5G14120, AT5G15660, AT5G15845, AT5G17233, AT5G22850, AT5G24155, AT5G35050, AT5G37130, AT5G38000, AT5G40700, AT5G40710, AT5G43490, AT5G47540, AT5G47790, AT5G58110, AT5G59770, AT5G60610, AT5G65660, ATDAD1,
BZIP25, BZIP9, BZO1, CLE26, CO, CSLG2, CYP722A1, DAR2, DDI1, DGK1, DIN2, DPD1, DPE1, DSK2, EDL3, EMB1865, EMB3011, FOLK, GH9B8, GSL12, H2AXA, HEMG2, IAGLU, ITPK4, KCS18,
KIN10, LGO, LPP4, LUG, MAC3A, MCT2, MES16, MIR158b, MIR417, MIR781a, MOD1, MT2B, MTO2, NAT7, NF-YB11, NRPD2B, PDF1.2c, PEX14, PGI1, PGK1, PIF3, PK1B, PP2-A13, PSK4, RABA4B,
RAC3, RBL15, RHA1B, RIP1, RPS2, RPT5B, RR22, SAP130a, scpl3, SEOa, SERAT2;1, SETH6, SIR, SK13, TES, TIM50, TMAC2, TRB2, UBC35, UPL7, VPS46.2, WAK4, WRKY51, XCP1, ZIP2,
ZIP7

Family: C2C2dof
Product: Dof-type zinc finger DNA-binding family protein
GEO sample: GSM1925167
